Organism: Homo sapiens
Source: DisGeNET, all sources
Class: Finding

Score 0.1 to 0.3 (6):
ABL1, KCNMA1, SMS, WAC, UNC80, KCNMA1-AS1

Disease: Unilateral ptosis
UMLS: C1866806
